Relations of Homo sapiens JPH3 in MSigDB transcription factor motif sets, through Pathway Commons

JPH3 has its expression controlled by ALX1; ATP12A; ETS2; FOXO1; FOXO4; GTF2A1; GTF2A2; HLF; LHX3; MAZ; MTF1; MYB; NFIL3; POU2F1; PRRX2; TCF3; TRAF4; VSX1; ZHX2.